GO term: selenocysteine lyase activity
Species: Canis lupus familiaris
Database: Gene Ontology annotations
Description: Catalysis of the reaction: L-selenocysteine + reduced acceptor = hydrogen selenide + L-alanine + acceptor.
Identifier: GO:0009000
Parent terms: is a carbon-sulfur lyase activity
Aspect: molecular function
Evidence codes: IEA electronic annotation

Genes annotated directly (1):
- SCLY (selenocysteine lyase): enables, IEA
